GO term: cysteine desulfurase activity
Species: Xenopus tropicalis
Database: Gene Ontology annotations
Description: Catalysis of the reaction: L-cysteine + [enzyme]-cysteine = L-alanine + [enzyme]-S-sulfanylcysteine.
Identifier: GO:0031071
Parent terms: is a sulfurtransferase activity
Aspect: molecular function
Evidence codes: IBA biological aspect of ancestor; IEA electronic annotation

Genes annotated directly (1):
- nfs1 (NFS1 cysteine desulfurase): enables, IEA; IBA
